# GO0030139 endocytic vesicle

Organism: Homo sapiens
Source: miEAA, miRWalk GO mature

microRNAs (62):
- hsa-let-7c-5p
- hsa-let-7d
- hsa-let-7f-5p
- hsa-miR-1-3p
- hsa-miR-100-5p
- hsa-miR-101-3p
- hsa-miR-122-5p
- hsa-miR-124-3p
- hsa-miR-1271-5p
- hsa-miR-128-3p
- hsa-miR-130a-3p
- hsa-miR-130b-3p
- hsa-miR-143-3p
- hsa-miR-145-5p
- hsa-miR-148a-3p
- hsa-miR-148b-3p
- hsa-miR-149-5p
- hsa-miR-155-5p
- hsa-miR-15b-5p
- hsa-miR-16-5p
- hsa-miR-17-5p
- hsa-miR-181a-5p
- hsa-miR-182-5p
- hsa-miR-183-5p
- hsa-miR-185-5p
- hsa-miR-186-5p
- hsa-miR-18a-3p
- hsa-miR-18a-5p
- hsa-miR-192-5p
- hsa-miR-193b-3p
- hsa-miR-196a-5p
- hsa-miR-19a-3p
- hsa-miR-19b-3p
- hsa-miR-200c-3p
- hsa-miR-215-5p
- hsa-miR-22-3p
- hsa-miR-221-3p
- hsa-miR-23b-3p
- hsa-miR-24-3p
- hsa-miR-26a-5p
- hsa-miR-26b-5p
- hsa-miR-27a-3p
- hsa-miR-320a-3p
- hsa-miR-324-3p
- hsa-miR-331-3p
- hsa-miR-335-5p
- hsa-miR-33a-5p
- hsa-miR-33b-5p
- hsa-miR-340-5p
- hsa-miR-34a-5p
- hsa-miR-373-3p
- hsa-miR-423-3p
- hsa-miR-615-3p
- hsa-miR-657
- hsa-miR-7-5p
- hsa-miR-758-3p
- hsa-miR-760
- hsa-miR-877-3p
- hsa-miR-9-5p
- hsa-miR-92a-3p
- hsa-miR-93-5p
- hsa-miR-96-5p
